protein histidine kinase activity
Homo sapiens, Harmonizome dataset GO Molecular Function Annotations 2015

Catalysis of the reaction: ATP + protein L-histidine = ADP + protein phospho-L-histidine. (Gene Ontology, GO_0004673)

Link: http://amigo.geneontology.org/amigo/term/GO:0004673
Set type: molecular function

Genes (8):
- CASS4 (Cas scaffold protein family member 4)
- CNTLN (centlein)
- KCNH1 (potassium voltage-gated channel subfamily H member 1)
- KCNH2 (potassium voltage-gated channel subfamily H member 2)
- KCNH3 (potassium voltage-gated channel subfamily H member 3)
- KCNH4 (potassium voltage-gated channel subfamily H member 4)
- KCNH5 (potassium voltage-gated channel subfamily H member 5)
- KCNH8 (potassium voltage-gated channel subfamily H member 8)
